hereditary spastic paraplegia 57
Homo sapiens, GenCC gene-disease validity submissions

Identifier: MONDO:0014295

Genes (1):
- TFG (trafficking from ER to golgi regulator): strong (autosomal recessive, Labcorp Genetics (formerly Invitae)) PMID:23479643 PMID:27492651; supportive (autosomal recessive, Orphanet) PMID:23479643; strong (autosomal recessive, PanelApp Australia); limited (autosomal recessive, LiferaOmics) PMID:23479643 PMID:27492651
